Organism: Xenopus laevis
Source: Alliance of Genome Resources disease annotations
Evidence codes: IEA electronic annotation

Associated genes (2):
- jkamp.S (JNK1/MAPK8 associated membrane protein S homeolog): implicated via orthology, IEA based on JKAMP (Hsa)
- jkamp.L (JNK1/MAPK8 associated membrane protein L homeolog): implicated via orthology, IEA based on JKAMP (Hsa)

Disease: neurodevelopmental disorder with seizures and impaired intellectual and language development
An autosomal recessive intellectual developmental disorder that is characterized by intellectual disability, developmental delay, seizures, hypotonia, microcephaly, and dysmorphic features and that has material basis in homozygous or compound heterozygous mutation in the JKAMP gene on chromosome 14q23.
Identifier: DOID:0051071
Parent terms: is a autosomal recessive intellectual developmental disorder
